Relations of Homo sapiens RETREG1 in curated interaction databases, through Pathway Commons

RETREG1 interacts with APP (BioGRID) [PMID 21832049]; ARL6IP1 (BioGRID) [PMID 35271311]; ATP2A1 (BioGRID) [PMID 34079125]; B3GAT1 (BioGRID) [PMID 34079125]; BAG3 (IntAct) [PMID 32814053]; BCAP31 (BioGRID) [PMID 34079125]; BDKRB1 (IntAct/BioGRID) [PMID 28298427]; C1QBP (IntAct/DIP) [PMID 26040720]; CANX (IntAct/BioGRID) [PMID 29568061]; CKAP4 (BioGRID) [PMID 34079125]; DDAH1 (IntAct/DIP) [PMID 26040720]; DERL1 (BioGRID) [PMID 34079125]; DNAJC1 (BioGRID) [PMID 33957083]; DNAJC25 (BioGRID) [PMID 33957083]; ELOVL5 (BioGRID) [PMID 34079125]; EMD (BioGRID) [PMID 34079125]; ERGIC1 (BioGRID) [PMID 34079125]; FKBP8 (BioGRID) [PMID 32877691]; GABARAP (IntAct/DIP/BioGRID) [PMID 26040720, 29867141, 31006538, 32620754]; GABARAPL1 (IntAct/DIP/BioGRID) [PMID 26040720, 31006538]; GABARAPL2 (IntAct/DIP/BioGRID) [PMID 26040720, 32296183]; GJD3 (BioGRID) [PMID 34079125]; HK1 (IntAct/DIP) [PMID 26040720]; HSD17B11 (BioGRID) [PMID 34079125]; HSD3B7 (BioGRID) [PMID 34079125].
RETREG1 interacts with KIF1A (IntAct/DIP) [PMID 26040720]; LAPTM4B (IntAct/BioGRID) [PMID 26186194, 28514442, 33961781]; LMAN1 (BioGRID) [PMID 34079125]; LNPK (BioGRID) [PMID 34079125]; LRRC59 (BioGRID) [PMID 34079125]; MAP1LC3A (IntAct/DIP/BioGRID) [PMID 26040720, 31006538, 36952345]; MAP1LC3B (IntAct/DIP/BioGRID) [PMID 26040720, 31006538, 31410188]; MAP1LC3B2 (IntAct/BioGRID) [PMID 26186194, 28514442, 33961781]; MARCKS (BioGRID) [PMID 34079125]; MORC3 (IntAct) [PMID 35914814]; MRM1 (BioGRID) [PMID 33961781]; OTULINL (BioGRID) [PMID 31056421]; PTPN1 (BioGRID) [PMID 32877691]; RAB11A (IntAct/DIP/BioGRID) [PMID 26040720, 34079125]; RAB5A (BioGRID) [PMID 34079125]; RAB5C (BioGRID) [PMID 34079125]; RAB7A (BioGRID) [PMID 34432599]; RAB9A (BioGRID) [PMID 34079125]; REEP5 (BioGRID) [PMID 34079125]; RHOA (BioGRID) [PMID 31871319]; RHOC (BioGRID) [PMID 31871319]; RHOG (BioGRID) [PMID 31871319]; RPL26 (IntAct/DIP) [PMID 26040720]; RPN1 (BioGRID) [PMID 34079125]; RPN2 (BioGRID) [PMID 34079125].
RETREG1 interacts with SEC61B (BioGRID) [PMID 34079125]; SEC62 (BioGRID) [PMID 34079125]; SNAPIN (IntAct/BioGRID) [PMID 23414517]; SSR1 (BioGRID) [PMID 34079125]; ST7 (BioGRID) [PMID 29395067]; STIM1 (BioGRID) [PMID 34079125]; STX4 (BioGRID) [PMID 34079125]; TIGD1 (IntAct/DIP) [PMID 26040720]; TMEM216 (IntAct/BioGRID) [PMID 26638075]; TMPO (BioGRID) [PMID 34079125]; TMT1A (BioGRID) [PMID 34079125]; TRIM67 (BioGRID) [PMID 36215168]; ZBTB7C (IntAct/DIP) [PMID 26040720].